Organism: Homo sapiens
Source: Enrichr library Virus-Host PPI P-HIPSTer 2020
Set type: human proteins that interact, or are predicted to interact, with a virus or viral protein
Resource: http://phipster.org/

Genes (55):
ABL1 APP ATM B2M BAG3 BRCA1 CALR CBX5 CD8A CDK2 CSNK2A1 CTNNB1 CUL1 CUL3 DIAPH1 EP300 ESR1 EVL EZR F2 FASLG FN1 GRB2 HSP90AA1 HSP90AB1
LILRB1 MSN NPM1 PAICS PKM PLEC SFN SQSTM1 SRC SRPK2 STAT1 STAT3 SUMO2 TAP2 TARS1 TERF1 TERF2 TP53 TRAF2 TRIB3 TUBB VARS1 VCAM1 VCP YWHAB
YWHAE YWHAG YWHAH YWHAQ YWHAZ

Set: Norovirus Hu/GII.4/Seoul/1071/2010/KOR full_polyprotein 1..1699
